microRNA set: GO0032733 positive regulation of interleukin 10 production
Species: Mus musculus
Database: miEAA, miRWalk GO mature

microRNAs (4):
- mmu-let-7e-5p
- mmu-miR-425-5p
- mmu-let-7e
- mmu-miR-1a-3p
